Organism: Homo sapiens
Source: DIANA-TarBase v9 (part 2 of 3)

Targets supported by HITS-CLIP, continued:
NCDN, ANKRD27, SLC2A13, TUBGCP2, B3GALNT2, PLEKHM3, MPHOSPH9, NDUFA9, GPR34, LCP1, HAUS7, OLIG2, SLC26A2, MTFR1, GPR157, SKIC2, SUSD4, SRPRA, ELAVL2, CEP250, ZFAND6, ANKRD46, NLGN1, THAP1, PPFIA2,
ENSG00000266997, INPP1, GPNMB, PHLPP2, EGR3, TMF1, SLC5A11, PRMT6, MCM10, RNF43, BRD3, STX7, ATP9A, CHST9, HPS5, ENSG00000284431, TMEM50A, CNPPD1, GALNT11, ENSG00000271741, CRLF3, EMP1, NAP1L2, PLXNB3, FANK1,
USP9X, MUC5AC, LMCD1, CTR9, SLC40A1, SENP2, SAXO6, LYRM9

Targets supported by HITS-CLIP, Luciferase Reporter Assay (2):
- RET (ret proto-oncogene)
- RAF1 (Raf-1 proto-oncogene, serine/threonine kinase)

Targets supported by HITS-CLIP, Luciferase Reporter Assay, Microarrays, PAR-CLIP (1):
- PCMT1 (protein-L-isoaspartate (D-aspartate) O-methyltransferase)

Targets supported by HITS-CLIP, Luciferase Reporter Assay, Microarrays, PAR-CLIP, Western Blot (1):
- CDC25A (cell division cycle 25A)

Targets supported by HITS-CLIP, Luciferase Reporter Assay, Microarrays, Western Blot (1):
CCND3

Targets supported by HITS-CLIP, Luciferase Reporter Assay, PAR-CLIP, Western Blot, qPCR (3):
CDK6, E2F3, CCND1

Targets supported by HITS-CLIP, Luciferase Reporter Assay, Western Blot (1):
BTRC

Targets supported by HITS-CLIP, Microarrays (133):
- ADH1B (alcohol dehydrogenase 1B (class I), beta polypeptide)
- AKAP6 (A-kinase anchoring protein 6)
- ANOS1 (anosmin 1)
- APOBEC3B (apolipoprotein B mRNA editing enzyme catalytic subunit 3B)
- ASF1B (anti-silencing function 1B histone chaperone)
- ATF6 (activating transcription factor 6)
- AURKA (aurora kinase A)
- B3GALT2 (beta-1,3-galactosyltransferase 2)
- BACH2 (BACH transcriptional regulator 2)
- BCL2L12 (BCL2 like 12)
- BORA (BORA aurora kinase A activator)
- BRCA1 (BRCA1 DNA repair associated)
- CACNA2D1 (calcium voltage-gated channel auxiliary subunit alpha2delta 1)
- CALB2 (calbindin 2)
- CC2D1B (coiled-coil and C2 domain containing 1B)
- CCNA2 (cyclin A2)
- CDH10 (cadherin 10)
- CDS2 (CDP-diacylglycerol synthase 2)
- CENPK (centromere protein K)
- CENPN (centromere protein N)
- CENPU (centromere protein U)
- CENPW (centromere protein W)
- CEP85 (centrosomal protein 85)
- CHRM3 (cholinergic receptor muscarinic 3)
- CIP2A (cellular inhibitor of PP2A)
- CLCN4 (Cl-/H+ antiporter 4)
- DEPDC1B (DEP domain containing 1B)
- E2F8 (E2F transcription factor 8)
- EME1 (essential meiotic structure-specific endonuclease 1)
- EPHA5 (EPH receptor A5)
- EPHA6 (EPH receptor A6)
- EPHB2 (EPH receptor B2)
- FAAP24 (FA core complex associated protein 24)
- FANCA (FA complementation group A)
- FGFR4 (fibroblast growth factor receptor 4)
- FGG (fibrinogen gamma chain)
- FKBP5 (FKBP prolyl isomerase 5)
- FN3KRP (fructosamine 3 kinase related protein)
- GABRA1 (gamma-aminobutyric acid type A receptor subunit alpha1)
- GLCE (glucuronic acid epimerase)
- GPR63 (G protein-coupled receptor 63)
- GPSM2 (G protein signaling modulator 2)
- GUCY1B1 (guanylate cyclase 1 soluble subunit beta 1)
- H2AC12 (H2A clustered histone 12)
- H2AC20 (H2A clustered histone 20)
- H2AC4 (H2A clustered histone 4)
- H2BC26 (H2B clustered histone 26)
- H2BC5 (H2B clustered histone 5)
- H2BC9 (H2B clustered histone 9)
- H3C8 (H3 clustered histone 8)
- HHIP (hedgehog interacting protein)
- HIBADH (3-hydroxyisobutyrate dehydrogenase)
- HLF (HLF transcription factor, PAR bZIP family member)
- HMBOX1 (homeobox containing 1)
- HMMR (hyaluronan mediated motility receptor)
- HR (HR lysine demethylase and nuclear receptor corepressor)
- HROB (homologous recombination factor with OB-fold)
- INTS7 (integrator complex subunit 7)
- ITM2A (integral membrane protein 2A)
- KIF14 (kinesin family member 14)
- KITLG (KIT ligand)
- KLHDC8B (kelch domain containing 8B)
- KNL1 (kinetochore scaffold 1)
- KNTC1 (kinetochore associated 1)
- LIG1 (DNA ligase 1)
- LIN7A (lin-7 cell polarity scaffold A)
- LRFN5 (leucine rich repeat and fibronectin type III domain containing 5)
- LRRTM3 (leucine rich repeat transmembrane neuronal 3)
- MANEAL (mannosidase endo-alpha like)
- MAP3K3 (mitogen-activated protein kinase kinase kinase 3)
- MASTL (microtubule associated serine/threonine kinase like)
- MCM3 (minichromosome maintenance complex component 3)
- MCM6 (minichromosome maintenance complex component 6)
- MCU (mitochondrial calcium uniporter)
- NET1 (neuroepithelial cell transforming 1)
- NKAIN2 (sodium/potassium transporting ATPase interacting 2)
- NLRX1 (NLR family member X1)
- NOVA1 (NOVA alternative splicing regulator 1)
- NR1D2 (nuclear receptor subfamily 1 group D member 2)
- PARP2 (poly(ADP-ribose) polymerase 2)
- PARPBP (PARP1 binding protein)
- PATJ (PATJ crumbs cell polarity complex component)
- PAX9 (paired box 9)
- PBX3 (PBX homeobox 3)
- PC (pyruvate carboxylase)
- PDE3B (phosphodiesterase 3B)
- PELI1 (pellino E3 ubiquitin protein ligase 1)
- PHIP (PHIP subunit of CUL4-Ring ligase complex)
- PLAGL1 (PLAG1 like zinc finger 1)
- PLSCR4 (phospholipid scramblase 4)
- POLQ (DNA polymerase theta)
- PPT1 (palmitoyl-protein thioesterase 1)
- PRLR (prolactin receptor)
- PRSS12 (serine protease 12)
- PTCH1 (patched 1)
- RAD51 (RAD51 recombinase)
- RAP1GAP (RAP1 GTPase activating protein)
- RAPGEF4 (Rap guanine nucleotide exchange factor 4)
- RARB (retinoic acid receptor beta)
- ROBO2 (roundabout guidance receptor 2)
- RORB (RAR related orphan receptor B)
- RTTN (rotatin)
- RXRA (retinoid X receptor alpha)
- SACK1D (scaffolding CK1 anchoring protein D)
- SEMA3D (semaphorin 3D)
- SERPINE2 (serpin family E member 2)
- SLC25A40 (solute carrier family 25 member 40)
- SLC7A8 (solute carrier family 7 member 8)
- SMC4 (structural maintenance of chromosomes 4)
- SP2 (Sp2 transcription factor)
- SPAG7 (sperm associated antigen 7)
- SPRY3 (sprouty RTK signaling antagonist 3)
- SPRYD3 (SPRY domain containing 3)
- TBC1D4 (TBC1 domain family member 4)
- THSD7A (thrombospondin type 1 domain containing 7A)
- TIMELESS (timeless circadian regulator)
- TOMM34 (translocase of outer mitochondrial membrane 34)
- TOP2A (DNA topoisomerase II alpha)
- TOR3A (torsin family 3 member A)
- TPRG1L (tumor protein p63 regulated 1 like)
- TRHDE (thyrotropin releasing hormone degrading enzyme)
- TRIT1 (tRNA isopentenyltransferase 1)
- TRPC4 (transient receptor potential cation channel subfamily C member 4)
- TSHZ1 (teashirt zinc finger homeobox 1)
- TSPAN7 (tetraspanin 7)
- TYRO3 (TYRO3 protein tyrosine kinase)
- UBAC1 (UBA domain containing 1)
- USP1 (ubiquitin specific peptidase 1)
- VAMP8 (vesicle associated membrane protein 8)
- VAV3 (vav guanine nucleotide exchange factor 3)
- VPS33B (VPS33B late endosome and lysosome associated)
- WBP11 (WW domain binding protein 11)
- WDR76 (WD repeat domain 76)

Targets supported by HITS-CLIP, Microarrays, PAR-CLIP (126):
BLMH, MCM7, RASGEF1B, GINS2, JPH1, CACNB2, NUP210, ARHGAP32, PRKACA, RRM1, LMNB1, ANLN, RPA1, POLE, PABPC4, PGD, CA8, BARD1, RACGAP1, TSPAN13, SLIT2, TBC1D13, BLVRB, MCM8, ZFHX4,
PNPLA6, RNF26, COPS7B, NSD2, PSKH1, MMS19, ATG14, NUP85, ABCF1, RBM4B, PLA2G15, TARBP2, MCM5, SUN2, GPAA1, ODC1, NCAPD2, RPL14, ANKRD52, TFPI2, VPS4A, AMER1, LYPLA2, PTBP2, CENPI,
SLC20A2, CBX6, PLPP1, CDCA4, SLC25A36, VTI1B, KIF23, SLC35A4, GIGYF1, NRBP1, SESTD1, MELK, MAPK3, FGFR1, CKAP5, TNPO3, TMED8, ENTPD6, EPHA7, CEP55, INSR, WDTC1, TMUB1, KIF18B, DESI1,
HMGB2, ZDHHC12, ALDH3A2, LSM11, NCAPG2, UBE4B, CNOT6L, FURIN, RNF144B, SEMA6D, TTK, ABI2, SLC25A22, MYO19, SYT4, SLC9A6, AP2A1, BCL9, PEG10, NOL4L, PRR11, CLCN3, BTG2, ENTREP3, MMS22L,
ATG9A, MMP3, CARM1, ARHGDIA, TMEM245, CDC25B, TICRR, ATXN7L3B, DEDD, NCAPD3, PIEZO1, CTNNBIP1, CCDC167, CBX5, H1-2, DYNLL2, DENND4B, ESPL1, PRKCD, SMYD5, ATXN7L3, GSR, CDC7, ASPM, DDHD2,
AVL9

Targets supported by HITS-CLIP, Microarrays, PAR-CLIP, Western Blot, qPCR (1):
CHUK

Targets supported by HITS-CLIP, PAR-CLIP (1642):
AAMP, AARS1, ABCA3, ABCC10, ABCE1, ABCF2, ABHD13, ABHD17B, ABHD2, ABHD5, ABI1, ABL2, ABR, ABTB3, ACACA, ACADSB, ACLY, ACP2, ACSL3, ACTB, ACTG1, ACTN1, ACTN4, ACTR2, ACVR1B,
ACVR2A, ADAM10, ADAM9, ADAMTS16, ADAR, ADCY6, ADGRA3, ADGRE5, ADGRG1, ADGRL1, ADIPOR1, ADK, ADNP, ADNP2, ADRB2, ADSS2, AFF4, AFG3L2, AGAP1, AGO2, AGO4, AGPAT1, AGPAT3, AGPAT5, AHCTF1,
AHCYL1, AJUBA, AKAP10, AKAP11, AKR1A1, ALAS1, ALB, ALCAM, ALG3, ALKBH5, AMMECR1L, AMOTL1, AMOTL2, ANKFY1, ANKHD1-EIF4EBP3, ANKIB1, ANKRA2, ANKRD11, ANKRD12, ANKRD13D, ANKRD17, ANKRD28, ANKRD40, ANP32E, ANXA11,
AP1G1, AP2B1, AP3M1, AP5B1, APH1A, APLP2, APMAP, APP, APPL2, ARF3, ARF4, ARFGEF1, ARFGEF2, ARFGEF3, ARHGAP5, ARHGEF10, ARHGEF11, ARHGEF12, ARHGEF18, ARID1A, ARID1B, ARID2, ARK2N, ARL2BP, ARL3,
ARL8B, ARNT, ARPC4, ARPC5, ARPC5L, ARPP19, ARRDC4, ASAH1, ASB3, ASH1L, ASH2L, ASNS, ASTE1, ASTN2, ATAD2B, ATF2, ATF7IP, ATG13, ATL2, ATL3, ATOSA, ATP13A2, ATP2A2, ATP2B1, ATP2B4,
ATP2C1, ATP5F1A, ATP5F1B, ATP6AP1, ATP6V0B, ATP6V1B2, ATP6V1C1, ATP6V1E1, ATP6V1F, ATP6V1H, ATR, ATRN, ATXN1L, ATXN2L, AUP1, AURKAIP1, AXIN2, B3GAT3, B3GNT2, B4GALNT4, B4GALT3, B4GALT5, BAG4, BAG6, BAHD1,
BAZ2B, BBX, BCAP31, BCL2, BCL2L1, BCL2L2, BCL7A, BCL9L, BCORL1, BCR, BFAR, BIRC6, BLTP2, BLTP3A, BMI1, BMP2K, BMPR2, BNIP2, BNIP3, BPNT2, BPTF, BRAF, BRD2, BRD4, BRWD1,
BSN, BTBD3, BTBD6, BTBD7, BTBD9, BUD23, C1orf226, C2CD5, CA12, CACNA2D3, CACUL1, CAD, CALCOCO2, CALM1, CALM2, CALR, CALU, CAMK2G, CAMSAP2, CAND1, CANT1, CANX, CAPRIN1, CASC3, CAST,
CBX4, CCAR2, CCDC47, CCDC57, CCDC6, CCND2, CCNE2, CCNT1, CCT3, CCT4, CCT6A, CCT8, CD2AP, CD320, CD46, CD47, CD59, CD63, CDAN1, CDC27, CDC37L1, CDC42, CDC42BPB, CDC42SE2, CDC50A,
CDC5L, CDH1, CDK12, CDK16, CDK17, CDK5R1, CDK8, CDKN1A, CDV3, CEBPB, CELF2, CELSR2, CELSR3, CEMIP2, CEP350, CERCAM, CERS6, CFAP45, CHAC1, CHD2, CHD3, CHD4, CHD6, CHD7, CHD8,
CHD9, CHERP, CHMP1A, CHP1, CHPF, CHPT1, CIART, CIB1, CIPC, CLASP1, CLCN5, CLINT1, CLOCK, CLSTN1, CLSTN3, CLTA, CLTC, CLUH, CMTM4, CNBP, CNKSR3, CNN3, CNNM2, CNNM3, CNOT1,
CNOT6, CNOT8, COASY, COG5, COL3A1, COL6A1, COMT, COPA, COPB1, COPE, COPG1, COPG2, COPS7A, COQ5, CORO1C, COX18, CPD, CPEB2, CPEB3, CPEB4, CPNE1, CPNE3, CPSF2, CPSF7, CRAMP1,
CREBBP, CREBL2, CREBRF, CRIM1, CRKL, CSDE1, CSK, CSNK1A1, CSNK1D, CSTF1, CTC1, CTNNA1, CTNNB1, CTNND1, CTSA, CTSF, CWF19L1, CX3CL1, CXCL5, CYB561, CYP26B1, CYP51A1, DAG1, DCAF1, DCAF10,
DCAF12, DCAF15, DCAF7, DCBLD2, DCHS1, DCP2, DCTN5, DCUN1D1, DDHD1, DDI2, DDOST, DDR1, DDX17, DDX42, DDX56, DENND11, DERL1, DGCR2, DHCR24, DHCR7, DHTKD1, DHX30, DHX33, DHX36, DHX40,
DHX9, DIAPH1, DICER1, DIDO1, DIP2A, DLAT, DLD, DLST, DMPK, DMTF1, DNAAF5, DNAJA1, DNAJB11, DNAJB9, DNAJC5, DNAJC8, DNASE1L1, DNTTIP2, DOCK5, DOLPP1, DOT1L, DPAGT1, DPP3, DPP8, DPY19L4,
DPYSL2, DPYSL3, DR1, DRAM2, DSEL, DSG2, DSP, DST, DUSP12, DUSP16, DVL3, DYNC1H1, DYRK1A, DYRK2, E2F7, EDC3, EDC4, EDRF1, EED, EFCAB14, EFNA1, EGFR, EID1, EIF2B1, EIF3D,
EIF3J, EIF4A2, EIF4ENIF1, EIF4G1, EIF4G2, EIF5B, EIF6, ELF2, ELK1, ELK4, ELL, ELOVL6, ELP5, EMC1, EMD, EMG1, EML4, EN2, ENAH, ENC1, ENDOV, ENPP4, ENSG00000254692, ENSG00000260272, ENSG00000284292,
ENSG00000286235, ENTPD2, ENTPD4, ENTPD7, EP300, EP400, EPC1, EPHB4, EPM2AIP1, EPRS1, ERG28, ERH, ESRRA, ESYT1, ESYT2, ETFA, ETNK1, ETV3, EXOC4, EXT1, EXT2, EZH1, FAF2, FAM117B, FAM120A,
FAM168A, FAM174A, FAM193B, FAM199X, FAM20B, FAM91A1, FARP1, FARSA, FASN, FBN2, FBXL18, FBXL20, FBXO21, FBXO3, FBXO30, FBXO34, FBXW2, FBXW7, FEM1A, FEM1B, FEM1C, FERMT2, FGF2, FGF9, FGFRL1,
FH, FHIP2B, FKBP1A, FLCN, FLNA, FLNB, FLNC, FLOT1, FMR1, FN1, FNBP4, FNIP1, FOSL2, FOXA1, FOXK1, FREM2, FRS2, FRYL, FUT4, G3BP1, GABARAPL1, GAN, GANAB, GARS1, GART,
GATA6, GATAD2B, GATC, GBA1, GBF1, GCN1, GDE1, GEMIN4, GFAP, GFM2, GGA3, GJA1, GLS, GLUL, GLYR1, GMPPB, GMPS, GNA12, GNAI2, GNAI3, GNB1, GNE, GNL3, GNPNAT1, GOLGA1,
GOLT1B, GORASP2, GOSR1, GOT1, GOT2, GPANK1, GPAT4, GPATCH8, GPBP1L1, GPD2, GPN1, GPR108, GPR176, GPR180, GPR27, GPRC5A, GPRIN3, GRB10, GRB2, GRHL2, GRINA, GRK2, GRSF1, GSK3B, GTF3C2,
GTPBP10, H2BC13, H3-5, HADHA, HAPSTR1, HAS2, HDAC1, HDAC7, HEATR5A, HECTD4, HELZ, HELZ2, HERC1, HERC2, HERC4, HERPUD1, HEXA, HGH1, HIC2, HIPK1, HK1, HLA-B, HMGA1, HMGA2, HMGCS1,
HMGXB3, HMGXB4, HNRNPA1, HNRNPA2B1, HNRNPDL, HNRNPUL1, HOXA3, HOXC8, HSDL1, HSDL2, HSP90AA1, HSP90AB1, HSPA1A, HSPA1B, HSPA2, HSPA4, HSPA8, HSPB6, HSPBP1, HSPD1, HSPE1-MOB4, HSPG2, HSPH1, HUWE1, HYOU1,
IBTK, ICE1, ICMT, IER3, IER5, IFI30, IFT57, IFT70B, IGF1R, IGF2R, IGFBP2, IGFBP4, IKBKB, IL11, IL2RB, IL6ST, ILF2, ILF3, INCENP, INF2, ING2, INPP5J, INTS1, IP6K1, IPO5,
IPO7, IPO8, IPPK, IRAK1, IREB2, IRF2BP1, IRF2BP2, IRF2BPL, IRF9, IRS1, IRS2, ISG20L2, ITGA2, ITGB4, ITGB5, ITM2B, ITM2C, ITPR3, JADE2, JARID2, JKAMP, JOSD2, JUNB, JUP, KANK1,
KANSL2, KARS1, KATNAL1, KATNIP, KBTBD2, KBTBD6, KCNK1, KCNK5, KCNN4, KDM2A, KDM7A, KDSR, KEAP1, KHDC4, KIAA0232, KIF1A, KIF1B, KIF1C, KIF21A, KIF3B, KIF5A, KIF5B, KIFAP3, KIRREL1, KLF5,
KLHDC10, KLHDC3, KLHL15, KLHL18, KLHL26, KLHL42, KLHL9, KLK6, KMT2A, KMT2B, KMT2C, KMT2D, KPNA1, KPNA6, KPNB1, KXD1, KYAT1, L1CAM, LAMB2, LAMC1, LAMP2, LAMTOR4, LAPTM4B, LARGE2, LARP1,
LARP1B, LARP4, LARP4B, LARS1, LATS1, LATS2, LBR, LCOR, LDHA, LDLR, LEMD3, LGALS3BP, LMAN1, LMAN2L, LMF2, LMTK2, LOC112694756, LOC128125822, LPCAT1, LPCAT4, LPGAT1, LPL, LRCH3, LRCH4, LRFN3,
LRIF1, LRIG2, LRP1, LRP12, LRRC1, LRRC41, LRRC59, LRRC8B, LRRFIP1, LTBP1, LTBP3, LTBP4, LTBR, LUZP1, LYST, LZTR1, MACF1, MAFK, MAGED1, MAGT1, MAIP1, MAN2B2, MAP1B, MAP2K1, MAP3K1,
MAP3K11, MAP3K21, MAP3K9, MAP4, MAPK1, MAPK1IP1L, MAPK8, MAPRE1, MAPRE2, MARCHF6, MARF1, MARK2, MARS1, MAT2A, MAVS, MBNL1, MBOAT7, MBTPS2, MCFD2, MCL1, MDM4, MDN1, MEAF6, MED13, MED13L,
MED25, MED26, MEF2D, MEOX2, MESD, MFAP3L, MFHAS1, MFN2, MFSD12, MGAT1, MGAT2, MIA3, MICAL3, MIDEAS, MIGA1, MINK1, MKLN1, MKNK1, MLC1, MLLT10, MLLT6, MLXIP, MNT, MOB3B, MOGS,
MON1A, MORC2, MPRIP, MPV17, MRFAP1L1, MRPL13, MRPL20, MRPS30, MSL1, MTCL1, MTCL2, MTDH, MTF1, MTFR1L, MTMR1, MTMR4, MTPN, MTSS2, MUC1, MXD4, MYBL1, MYCBP2, MYH9, MYO1D, MYO5A,
MYO5B, MYOF, MYORG, MYPOP, N4BP2, NAA25, NAA50, NAA60, NAB2, NACC1, NAPA, NAPG, NARF, NAV1, NCBP2AS2, NCKIPSD, NCLN, NCOA2, NCOA3, NCOA4, NCOR2, NDST1, NDST2, NEK7, NEO1,
NF1, NF2, NFIX, NFKB2, NFKBIL1, NFX1, NFYA, NHEJ1, NHLRC2, NHLRC3, NHSL3, NICOL1, NIN, NIPA2, NISCH, NKAP, NLE1, NMT1, NOL11, NOL6, NOMO1, NONO, NOTCH2, NPC1, NPEPPS,
NPRL3, NR1D1, NR2C2, NR2F1, NR2F6, NRDC, NRIP1, NRP2, NRXN2, NSD1, NSD3, NSUN3, NUCB1, NUCKS1, NUDCD3, NUFIP2, NUMB, NUP153, NUP160, NUP188, NUP214, NUP50, NUP98, OAS3, OBI1,
OBSL1, OGDH, OGFOD1, OGFRL1, OGT, OPA1, ORMDL3, OS9, OSBP, OSBPL5, OTX1, OXA1L, P3H3, PABIR2, PABPC1, PABPN1, PACC1, PAFAH1B1, PAICS, PAK2, PALM2AKAP2, PAN2, PANK1, PANX1, PAPOLG,
PARP12, PARP9, PATL1, PAWR, PCDH1, PCDHA5, PCNA, PCNP, PCNX3, PDAP1, PDCD11, PDCD6IP, PDGFA, PDHB, PDHX, PDIA6, PDIK1L, PDLIM5, PDS5A, PDS5B, PDXK, PDZD8, PEBP1, PEDS1-UBE2V1, PELP1,
PER2, PERP, PEX12, PEX13, PEX19, PFKM, PGAP6, PGM2L1, PGRMC1, PGRMC2, PHACTR4, PHC2, PHC3, PHF12, PHF3, PHKG2, PHLDA3, PI4KB, PIAS1, PIAS2, PIAS3, PIGB, PIGM, PIGO, PIGS,
PIGT, PIK3CA, PIK3R1, PIM1, PIP4K2C, PIP4P1, PIP4P2, PITPNA, PITPNM3, PKD1, PKM, PKN1, PKN2, PLAG1, PLAGL2, PLEC, PLEKHA1, PLEKHA5, PLEKHG5, PLEKHM2, PLOD3, PLRG1, PLS3, PLXNA1, PLXNA3,
PMPCB, PNISR, PNPLA2, POFUT1, POLR1A, POLR1C, POLR2B, POLR2L, POLR3A, POLR3F, POM121C, POMK, POSTN, PPARA, PPIB, PPIF, PPIG, PPM1A, PPM1D, PPM1E, PPME1, PPP1R15B, PPP2R5C, PPP2R5D, PPP4R2,
PPP6R1, PPP6R3, PPRC1, PRDM2, PRDM4, PRDX2, PREP, PREPL, PRKAA1, PRKAB2, PRKAR2A, PRKCE, PRKCSH, PRKDC, PRPF31, PRPF40A, PRPF8, PRR12, PRRC1, PRRC2A, PRRC2C, PRTG, PSAT1, PSEN2, PSMD11,
PSMD5, PSMD7, PSME4, PTAR1, PTBP1, PTBP3, PTCD3, PTHLH, PTK7, PTP4A2, PTPN11, PTPN14, PTPN18, PTPN3, PTPN4, PTPRF, PTTG1IP, PUF60, PUM1, PUM2, PURA, PURB, PWWP2A, PXDN, PXN,
PYGO1, QSER1, QSOX1, RAB10, RAB11FIP1, RAB1A, RAB1B, RAB21, RAB22A, RAB30, RAB35, RAB3A, RAB3B, RAB3GAP2, RAB4B, RAB7A, RAB8B, RABGAP1, RAD23B, RAD54L2, RAI1, RALGAPB, RAN, RANBP3, RANBP6,
RANGAP1, RAP1GDS1, RAPGEF1, RAPGEF2, RARG, RARS1, RASA2, RASEF, RBBP6, RBBP7, RBL1, RBM12, RBM22, RBM25, RBM39, RBM47, RBM5, RBMS1, RBMS2, RBX1, RCOR3, RDH11, RDH13, RECK, REEP3,
REPIN1, REPS1, RERE, RETREG3, RETSAT, REV3L, REXO1, RFT1, RFWD3, RGS3, RHOA, RHOB, RHOBTB2, RIC1, RIC8A, RIDA, RIF1, RIMOC1, RIMS3, RINT1, RMDN1, RNF10, RNF138, RNF139, RNF19A,
RNF213, RNF217, RNF34, RNPEP, RNPS1, RO60, RORA, RPL13A, RPL5, RPLP0, RPLP1, RPN1, RPP25L, RPRD1A, RPRD2, RPS2, RPS3, RPS5, RPS6, RPS6KB1, RPS6KC1, RPTOR, RPUSD1, RRAGA, RREB1,
RRM2B, RRP12, RRP1B, RSKR, RSL1D1, RTL6, RTN1, RUBCN, SACS, SALL1, SALL2, SAMD1, SAMD8, SAV1, SBNO1, SCAF11, SCAF4, SCAF8, SCAI, SCAMP3, SCAMP4, SCAP, SCD, SCNM1, SCOC,
SCRIB, SDC2, SDC4, SDF4, SDHA, SEC22B, SEC24A, SEC31A, SEC61A1, SEC62, SECISBP2L, SEH1L, SEL1L, SELENBP1, SELENOW, SEMA3C, SEMA5A, SEMA6A, SEMA6B, SEMA6C, SEMA7A, SENP3, SENP5, SEPTIN2, SERF2,
SERINC2, SERINC3, SERPINH1, SESN1, SESN2, SESN3, SETD1A, SETD1B, SETD2, SETD5, SETX, SEZ6L2, SF3B1, SF3B2, SF3B3, SFT2D2, SGMS2, SH3BP4, SH3BP5L, SHANK3, SHISA5, SHOC2, SHROOM3, SIAH2, SIPA1L1,
SIRPA, SKI, SLC10A3, SLC11A2, SLC15A4, SLC16A1, SLC16A14, SLC16A2, SLC16A3, SLC17A5, SLC19A2, SLC1A5, SLC20A1, SLC25A37, SLC25A39, SLC25A44, SLC25A5, SLC29A1, SLC29A2, SLC2A1, SLC2A3, SLC30A4, SLC30A8, SLC35B1, SLC35B2,
SLC35C1, SLC35E1, SLC35E2B, SLC35F5, SLC35F6, SLC38A1, SLC38A7, SLC38A9, SLC39A1, SLC39A14, SLC39A3, SLC39A6, SLC3A2, SLC44A1, SLC44A2, SLC4A7, SLC52A2, SLC5A3, SLC5A6, SLC61A1, SLC66A2, SLC67A2, SLC6A9, SLC71A1, SLC7A1,
SLC7A2, SLC7A5, SLC8A2, SLC9A7, SLITRK5, SLK, SLMAP, SMAD1, SMAD2, SMAD3, SMARCA4, SMARCA5, SMARCAD1, SMARCD1, SMC3, SMDT1, SMG6, SMIM13, SMURF1, SNAP29, SNRNP200, SNRPB, SNRPC, SNTB2, SNX16,
SNX19, SNX6, SOCS7, SOD1, SON, SOWAHC, SOX11, SP1, SP4, SPCS3, SPEN, SPOCK2, SPRED1, SPRY2, SPTBN1, SPTBN2, SPTLC1, SPTSSB, SREK1, SRGN, SRPK1, SRPRB, SRRM2, SRSF11, SRSF2,
SS18, SSR3, SSU72, STAT3, STC2, STK33, STK38, STK38L, STK39, STT3A, STUB1, STX1A, STXBP3, STYX, SUCLA2, SUCO, SUGP2, SULF2, SUPV3L1, SURF4, SUSD6, SYNE2, SYNJ1, SYPL1, SYT16,
TACC1, TAF15, TAF5L, TANC1, TANC2, TAOK1, TAP2, TASOR2, TATDN2, TBC1D10B, TBC1D20, TBC1D24, TBCCD1, TBL1X, TBL1XR1, TBP, TBPL1, TBX3, TCERG1, TCF3, TCP1, TCTA, TCTN1, TCTN3, TDP2,
TEAD1, TECPR2, TENM2, TEP1, TET3, TEX264, TFAP2A, TFAP4, TFCP2, TFG, TFRC, TGFBR2, TGFBRAP1, TGIF2, TGOLN2, TIAL1, TIGD6, TIMM22, TIMP1, TINAGL1, TLE4, TLK1, TLN1, TM4SF1, TM9SF2,
TM9SF3, TMC6, TMED10, TMED2, TMED3, TMED7, TMED9, TMEM100, TMEM115, TMEM127, TMEM134, TMEM135, TMEM145, TMEM161B, TMEM164, TMEM183A, TMEM184B, TMEM185B, TMEM203, TMEM219, TMEM248, TMEM250, TMEM259, TMEM268, TMEM43,
TMEM59, TMEM63B, TMPPE, TNFAIP1, TNKS2, TNPO1, TNRC18, TNRC6B, TNRC6C, TNS3, TOB1, TOB2, TOE1, TOMM20, TOMM70, TONSL, TP53INP1, TPCN1, TPD52L2, TPM3, TRA2A, TRAF4, TRAF6, TRAP1, TRIM28,
TRIM35, TRIO, TRIP11, TRIP12, TRMT112, TRPC4AP, TRRAP, TRUB1, TSC22D3, TSEN34, TSLIG2, TSLIG3B, TSPAN1, TSPAN3, TSPAN4, TSPAN9, TSPYL1, TSPYL2, TSR1, TTBK2, TTC14, TTC17, TTC3, TTLL12, TTPAL,
TUBB, TUBG2, TULP4, TXLNA, TXNIP, TXNRD1, TYK2, U2SURP, UACA, UBA6, UBAP1, UBE2I, UBE2J1, UBE2Q1, UBE3B, UBE3C, UBE4A, UBL3, UBN1, UBN2, UBQLN1, UBR3, UBR4, UBR5, UBTD1,
UHMK1, ULK1, URB2, URGCP, USP11, USP12, USP14, USP15, USP16, USP25, USP31, USP34, USP42, USP46, USP54, UTP15, VAPA, VAPB, VAV2, VCP, VDAC3, VEGFA, VEZF1, VEZT, VKORC1,
VMA12, VMA21, VMP1, VPS13C, VPS13D, VSIR, VTA1, WAC, WAPL, WASF1, WASF2, WASL, WDR13, WDR26, WDR43, WDR53, WDR59, WDR6, WDR7, WDR75, WDSUB1, WEE1, WFS1, WIPI2, WIZ,
XPO1, XPO4, XPO6, XPO7, XRCC5, YAP1, YES1, YIF1A, YIPF2, YIPF3, YIPF4, YME1L1, YOD1, YRDC, YTHDC1, YTHDF1, YWHAE, YWHAG, YWHAQ, ZBED6, ZBTB10, ZBTB18, ZBTB20, ZBTB33, ZBTB34,
ZBTB39, ZBTB44, ZBTB5, ZBTB7A, ZC3H13, ZC3H8, ZCCHC14, ZCCHC3, ZCCHC8, ZDHHC16, ZDHHC4, ZFAND5, ZFHX3, ZFR, ZKSCAN1, ZMIZ1, ZMPSTE24, ZMYM2, ZNF148, ZNF207, ZNF224, ZNF267, ZNF275, ZNF281, ZNF326

microRNA: hsa-miR-195-5p
